Organism: Mus musculus
Source: MSigDB 2026.2.Mm, GO biological process

Members (6):
Trp63, Lbh, Taf6l, Taf5l, Myc, Bmp7

Gene set: GOBP_REGULATION_OF_SOMATIC_STEM_CELL_POPULATION_MAINTENANCE
regulation of somatic stem cell population maintenance
Exact source: GO:1904672
